Disease: ovarian dysgenesis 3
Species: Homo sapiens
Database: GenCC gene-disease validity submissions
Identifier: MONDO:0013689

Genes (1):
- PSMC3IP (PSMC3 interacting protein): moderate (autosomal recessive, Ambry Genetics); strong (autosomal recessive, Labcorp Genetics (formerly Invitae)) PMID:251426 PMID:9240891; strong (autosomal recessive, PanelApp Australia) PMID:21963259 PMID:29240891
